Organism: Homo sapiens
Source: CellMarker 2.0
Tissue: Skin
Condition: normal

Marker genes (23):
- CALB1 (calbindin 1): experiment (PMID 30503143)
- CCK (cholecystokinin): experiment (PMID 30503143)
- DDC (dopa decarboxylase): experiment (PMID 30503143)
- DRD1 (dopamine receptor D1): experiment (PMID 30503143)
- DRD2 (dopamine receptor D2): experiment (PMID 30503143)
- EN1 (engrailed homeobox 1): experiment (PMID 30503143)
- EN2 (engrailed homeobox 2): experiment (PMID 30503143)
- FOXA1 (forkhead box A1): experiment (PMID 30503143)
- FOXA2 (forkhead box A2): experiment (PMID 30503143)
- KCNJ6 (potassium inwardly rectifying channel subfamily J member 6): experiment (PMID 30503143)
- LMX1A (LIM homeobox transcription factor 1 alpha): experiment (PMID 30503143)
- LMX1B (LIM homeobox transcription factor 1 beta): experiment (PMID 30503143)
- MSX1 (msh homeobox 1): experiment (PMID 30503143)
- NR4A2 (nuclear receptor subfamily 4 group A member 2): experiment (PMID 30503143)
- OTX2 (orthodenticle homeobox 2): experiment (PMID 30503143)
- PITX3 (paired like homeodomain 3): experiment (PMID 30503143)
- SLC18A1 (solute carrier family 18 member A1): reported as VMAT1; experiment (PMID 30503143)
- SLC18A2 (solute carrier family 18 member A2): experiment (PMID 30503143)
- SLC6A3 (solute carrier family 6 member 3): experiment (PMID 30503143)
- SOX1 (SRY-box transcription factor 1): experiment (PMID 30503143)
- SOX2 (SRY-box transcription factor 2): experiment (PMID 30503143)
- SOX6 (SRY-box transcription factor 6): experiment (PMID 30503143)
- TH (tyrosine hydroxylase): experiment (PMID 30503143)

Cell type: Dopamine neuron, Skin
Papers: Single-Cell Sequencing of iPSC-Dopamine Neurons Reconstructs Disease Progression and Identifies HDAC4 as a Regulator of Parkinson Cell Phenotypes. Cell stem cell 2019 (PMID 30503143)
